negative regulation of muscle organ development (GO:0048635)
Homo sapiens, miEAA, GO Annotations indirect mature

microRNAs (3):
hsa-let-7b-5p hsa-miR-26a-5p hsa-miR-26b-5p
